Curated Gene Ontology annotations of one organism
Evidence codes: EXP inferred from experiment; IDA direct assay; IPI physical interaction; ISS sequence or structural similarity

host cell cytoplasm (cellular component, GO:0030430)
- P21231 (Genome polyprotein): located in, IDA PMID:31860775; located in, EXP PMID:31860775

host cell cytoplasmic vesicle (cellular component, GO:0044161)
- P21231: located in, ISS

host cell nucleus (cellular component, GO:0042025)
- P21231: located in, EXP PMID:31860775; located in, IDA PMID:31860775

protein binding (molecular function, GO:0005515)
- P21231: enables, IPI with UniProtKB:C6ZJZ3 PMID:31860775

Organism: Soybean mosaic virus N
